Organism: Rattus norvegicus
Source: Gene Ontology annotations
Aspect: molecular function
Evidence codes: IBA biological aspect of ancestor; IDA direct assay; IEA electronic annotation; ISO sequence orthology; ISS sequence or structural similarity

Genes annotated directly (5):
- Ppm1a: enables, ISO
- Ppm1f: enables, ISS; IEA; ISO
- Ppp3ca: enables, IDA PMID:24018048; IEA; ISS; IBA; 1 more
- Ppp3cb: enables, IEA; ISS; IBA; ISO
- Ppp3cc: enables, IEA; ISO

GO term: calmodulin-dependent protein phosphatase activity
Catalysis of the reaction: protein serine/threonine phosphate + H2O = protein serine/threonine + phosphate, dependent on the presence of calcium-bound calmodulin.
Identifier: GO:0033192
Synonyms: calcium- and calmodulin-dependent protein phosphatase activity; calcium/calmodulin-dependent protein phosphatase activity
Parent terms: is a calcium-dependent protein serine/threonine phosphatase activity
